Organism: Homo sapiens
Source: ChEA3, Enrichr query co-occurrence library
Content: the 300 genes that most often appear with the factor in gene lists submitted for enrichment analysis

Co-occurring genes (298):
CACNA1A, CHD6, ZBTB16, ANK1, PXDN, EGR1, DLEC1, SHANK2, HOOK1, LPAR1, NCOA3, CELSR1, LHFPL3, BCL11A, NRXN1, CDH4, BHLHE40, PLPPR3, KCNMA1, BCL11B, ATP2B4, FZD9, RORA, GABRB3, LGALS12,
PTP4A3, NPTX2, FOS, SDK1, HHAT, NFIA, MAFB, MRTFA, PHACTR1, NRXN2, CADPS2, AFF3, OLFM1, LRIG1, SERPINB8, NAV2, NTRK2, PLXNA4, AUTS2, NR4A2, PTPRN2, ANK3, RAP1GAP2, CAMK2B, BACH2,
RBFOX1, IGSF21, SATB1, EPHA4, RELN, TOX, KIT, KCNB1, PMEPA1, NTM, NELL2, LINGO1, PLXNA2, CACNA1C, CACNA2D3, TENM4, AURKB, SORL1, KIF5C, NCALD, CACNA1B, EBF1, FADS1, SPOCK1, ABTB3,
ADCY1, MEIS2, ZFHX3, DCLK1, MPP2, ESRRG, CASZ1, ROBO1, S100G, LPL, TINAGL1, CNTNAP2, CDKN1A, PRKCB, RYR2, MN1, FOSB, MAPT, DPYSL2, GRIK3, ATP8A2, DLGAP1, ETV5, KALRN, ERC2,
IRS2, RBFOX3, CAMK2N1, EPAS1, PPP1R16B, PRDM16, COL4A2, CDH13, MEF2C, PKN1, NCAM1, BASP1, TSHZ3, EGR2, PTPRD, GLIS3, SULF2, CPAMD8, MLF2, CHEK2, CXCL10, SMIM29, GABBR2, SORCS2, FGFR1,
NRXN3, UNC5A, KLF4, IGF1R, PRKCA, NCOR2, SEZ6L, HOOK2, JPH3, PCDHB16, ADGRB1, SETBP1, NTN1, CACNA1G, PCDH8, EPHB1, CTNND2, NPTX1, CADPS, KIAA1217, MAN1C1, FXYD6, PBX1, ITPR1, FAT3,
PLCB1, SOX5, CBFA2T3, AJAP1, RTN1, OPCML, CLSTN2, CELF4, NFIX, PDE4D, PDE9A, CDH19, SDK2, HDAC9, DACH1, NFIB, CDH23, CPLX2, PTPRT, EGR3, ZFHX4, DOCK9, RAP1GAP, ARID5B, SRRM4,
PSD3, AKAP12, CAMTA1, TMEM132D, SOX11, PDZD2, ELAVL2, WNK2, CNKSR3, SOX9, ENC1, FGFR2, TOX3, NFIC, NRCAM, RIMS2, KIF1A, COL4A1, SOCS2, NEDD4L, CRMP1, CCND1, DLGAP2, IGF1, FOSL2,
SORBS2, NEGR1, DLGAP3, CADM1, SLIT3, GFRA1, HIVEP3, SIPA1L2, TRPM2, MEIS1, RTN4RL1, TCF7L2, RORB, NMNAT2, SLC24A3, PDE2A, MYT1L, ONECUT2, NAV1, PPM1H, ENPP2, SYT7, WWC1, FGF12, KCNH2,
CXCL12, SGK1, GAS7, ZMIZ1, BDNF, CXCR4, KCNQ5, CACNA2D1, DDR2, CDKN1C, ELMO1, INHBB, CELF5, POLR2D, PROX1, NBEA, VCAN, ARL4C, NFASC, IRS1, CSMD1, SEMA6A, NREP, CCN2, FOXP1,
SFRP1, NR2F1, MCF2L, LHX2, PCLO, MGLL, LRCH4, CDH2, JUN, GPM6A, MAF, SYT1, UNC5B, COBL, SLC12A5, HOMER2, NUAK1, RCAN2, FHOD3, KAZN, DAB1, EBF3, RIMBP2, FAT1, MPPED2,
ANK2, PLXNC1, MGAT5B, CHGA, CACNA1H, MME, RUNX1T1, DOCK3, ANKS1B, KIF26B, NPPC, CELF2, GNAO1, CUX1, EFNA2, TIAM1, GRM4, SLIT1, CAMK1D, RIMS3, GALNTL6, COL18A1, FKBP5

Transcription factor: CUX2 (cut like homeobox 2)
